# mitochondrial small ribosomal subunit

Organism: Canis lupus familiaris
Source: Gene Ontology annotations
Aspect: cellular component
Evidence codes: IBA biological aspect of ancestor; IEA electronic annotation

The smaller of the two subunits of a mitochondrial ribosome.

Genes annotated directly (4):
- MRPS17L (mitochondrial ribosomal protein S17 like): part of, IEA; IBA
- MRPS25 (mitochondrial ribosomal protein S25): part of, IBA
- MRPS26 (mitochondrial ribosomal protein S26): part of, IEA; IBA
- MRPS34 (mitochondrial ribosomal protein S34): part of, IBA

Genes annotated directly: part of, IEA (6):
A0A8I3PV32, MRPS12, MRPS15, MRPS21, MRPS27, MRPS31

Genes annotated directly: part of, IBA; IEA (17):
A0A8I3PY96, A0A8I3S0L7, A0A8I3S5D6, DAP3, METTL17, MRPS11, MRPS14, MRPS18A, MRPS18B, MRPS18C, MRPS2, MRPS22, MRPS28, MRPS35, MRPS5, MRPS7, MRPS9

Identifier: GO:0005763
Synonyms: mitochondrial ribosomal small subunit complex; mitochondrial ribosomal SSU complex
Parent terms: is a organellar small ribosomal subunit; is a mitochondrial protein-containing complex; part of mitochondrial ribosome
